Organism: Homo sapiens
Source: Harmonizome dataset DISEASES Text-mining Gene-Disease Association Evidence Scores
Set type: disease
Association: gene-disease associations from automated text-mining of biomedical literature
Measurement: association by text-mining

Genes (349):
CD34, CD68, ENO2, CLEC2A, PIP, SLC2A1, HAVCR1, HBA1, HBA2, FOXO4, KRT14, GLA, CYLD, KRT7, KRT5, GFAP, EWSR1, LYZ, DHRS1, KRT20, MAML2, NAGA, KITLG, S100A6, TP53,
MLANA, B3GAT1, MIB1, F8, CRTC1, MMP11, PROX1, TAP1, KRT8, PDPN, PLAG1, CALB2, INHA, VEGFA, MB, CALD1, MFSD1, IVL, PCNA, S100A9, KRT15, ZNF444, MSH2, CD163, PDGFB,
HOXC13, TRAPPC6B, NGFR, NAA11, SP8, SYP, PGM1, PROM1, PORCN, POU5F1B, COL1A1, S100A2, FUCA1, MRGBP, PROM2, MLH1, LEF1, FLT1, PGR, PBX1, HTR1E, ERBB2, DAND5, POU5F1, MKI67,
CTNNB1, FLG, FLT4, NFATC2, MANBA, S100A3, KDR, TCHH, ESR1, RASA1, S100P, NCAM1, MITF, WT1, AR, MFGE8, FGF2, PLIN2, CD44, LYPD1, CDC5L, MYOG, ANTXR1, ADH6, HMGA2,
LYVE1, PRKCB, FUCA2, KCNIP4, UBA52, PTGER4, DES, C1GALT1C1, SMARCB1, WDFY2, SMARCE1, CHGA, CLDN10, VWF, GNPDA1, NES, PTPRC, HRAS, PLIN3, CTHRC1, TNC, PLXNB1, MSH6, ODC1, NOTCH1,
RND3, PLIN1, STAB1, PHLDA1, CLDN1, CDH1, TNFAIP6, CLDN7, SMARCAL1, ANXA11, SPP1, FOSL1, DKK2, NOTO, SGTA, GLB1, FUS, PYM1, NEU3, FN1, CCND1, MUC5B, AVP, CSE1L, SH3GL1,
CASP14, SOX10, CRNN, TYR, FUT4, EIF2AK4, LTBP3, MYOD1, KRT19, GRIK4, PAX2, TBX2, PRKCD, IRF9, CTAG2, BMP2, RGS5, PTEN, ATF3, NRP1, LTBP2, CENPF, ANXA6, AKT1, PROS1,
SMUG1, FOXN1, DCD, AZGP1, S100A11, AXIN1, S100A7, CYS1, APC, S100A4, S100A8, KRT10, ANXA2, VIM, SOX9, REEP5, PMS1, OR10A4, TERT, CREB1, AMACR, HNF4A, KRT4, PMS2, FLNA,
PAEP, MUC2, GNAS, IFNA21, YES1, LTF, AGA, PAX8, DUX4L8, IFNA17, NR4A3, NTRK3, MIRLET7C, NANOG, ARHGEF1, OMD, DUX4L6, TGFBR1, IGF2, PYGB, PTHLH, PYGL, KRT16, HEYL, EFNA5,
IGFBP7, SERPINH1, CLDN11, PYGM, JAG1, PAX9, FGF9, CA9, APPL1, PDGFA, HEY2, CD74, CXCL14, AXIN2, CCNE1, FGF10, ADGRV1, FMOD, HBZ, APOD, CDX2, HEY1, GPC3, CALM3, CALM2,
KISS1, COL18A1, TFPI2, SS18, FANCL, TGFB2, WNT10B, NOTCH3, TGFBR2, BMP4, FKBP1A, FGF7, HMGA1, H2AX, LMNB1, KRTAP11-1, RPS6KA1, NOTCH4, E2F1, SULT2B1, ACP3, PITX1, CEACAM1, VEGFB, IFNAR1,
FGFR4, AFP, LDLR, GSK3B, FH, ANOS1, PGF, ARRB1, GREM1, CA3, TXN, LGALS3, RELB, FSHR, MYD88, LAX1, THBD, NHS, GAPDH, SPARC, MMP9, RARB, CALM1, FGF1, FGF4,
GP5, GSTM2, SCN10A, AHR, CS, PMEL, IDO1, RELA, CDKN1A, NR5A1, CASP3, CHEK1, S100B, REL, TF, RPS6KB1, MIR145, ITGA5, TFE3, ETV3, ACTA1, SELL, NOG, PTCH1, TBX1,
DCXR, CSN1S1, MUC6, TG, IFNA1, HSD17B1P1, MYH11, AKR1B1, MYB, TP63, THY1, CD209, NPS, SDC1, TNF, H3-7, SDC2, SCN5A, IGF1R, BIRC5, CTSB, H3-3A, H3-3B, DAPK1

Gene set: integumentary system benign neoplasm
An organ system benign neoplasm located_in the integumentary system organs. (Human Disease Ontology, DOID_0060121)
